Organism: Mus musculus
Source: Gene Ontology annotations
Aspect: biological process
Evidence codes: IBA biological aspect of ancestor; IEA electronic annotation; ISO sequence orthology

Genes annotated directly (2):
- Rmi2 (RecQ mediated genome instability 2): involved in, IBA; IEA; ISO
- Bub1b (BUB1B, mitotic checkpoint serine/threonine kinase): involved in, IEA

Further genes annotated to more specific terms (104):
Actb, Actl6a, Actl6b, Anapc1, Anapc11, Anapc15, Anapc2, Anapc4, Anapc5, Anapc7, Apc, Arhgap33os, Arid1a, Arid2, Atm, Aurkb, Bcl7a, Bcl7b, Bcl7c, Becn1, Birc5, Brd7, Bub1, Bub3, Ccnb1,
Cdc16, Cdc20, Cdc23, Cdc27, Cdc6, Cdca8, Cdk1, Cdk5rap2, Cenpe, Cep192, Chfr, Cit, Cul3, Dpf1, Dpf2, Dpf3, Dusp1, Dync1li1, Fbxo5, Gen1, Haspin, Hecw2, Hnrnpu, Ik, Incenp,
Kat2b, Kat5, Khdc3, Klhl22, Knl1, Kntc1, Lcmt1, Mad1l1, Mad2l1, Mad2l1bp, Mapk15, Mos, Ndc80, Nek6, Nsmce2, Nuf2, Numa1, Pbrm1, Phf10, Plk1, Prap1, Prpf4b, Psmg2, Rad21, Rb1,
Riok2, Sirt1, Ska1, Ska3, Smarca2, Smarca4, Smarcb1, Smarcc1, Smarcc2, Smarcd1, Smarcd2, Smarcd3, Smarce1, Spc24, Spc25, Spdl1, Tacc3, Tex14, Tpr, Trip13, Ttk, Ube2c, Ube2u, Usp44, Xrcc3,
Zfp207, Zw10, Zwilch, Zwint

GO term: regulation of sister chromatid segregation
Any process that modulates the frequency, rate or extent of sister chromatid segregation.
Identifier: GO:0033045
Parent terms: is a regulation of chromosome organization; is a regulation of chromosome segregation
Regulates: regulates sister chromatid segregation
Child terms with annotated genes: negative regulation of sister chromatid segregation (36); regulation of mitotic sister chromatid segregation (59); metaphase/anaphase transition of cell cycle (8); regulation of metaphase/anaphase transition of cell cycle (93)
